Organism: Rattus norvegicus
Source: PathWhiz, Enrichment Map gene sets
Note: members projected from human orthologs

Genes (9):
- Ugt1a5 (UDP glucuronosyltransferase family 1 member A5)
- Cyp2b2 (cytochrome P450, family 2, subfamily b, polypeptide 2)
- Chrna3 (cholinergic receptor nicotinic alpha 3 subunit)
- Ugt1a9 (UDP glucuronosyltransferase family 1 member A9)
- Cyp2a3 (cytochrome P450, family 2, subfamily a, polypeptide 3)
- Aox1 (aldehyde oxidase 1)
- Chrna4 (cholinergic receptor nicotinic alpha 4 subunit)
- Fmo3 (flavin containing dimethylaniline monoxygenase 3)
- Chrnb2 (cholinergic receptor nicotinic beta 2 subunit)

Pathway: Nicotine Metabolism Pathway
Identifier: PW000604
